Curated Gene Ontology annotations of one organism
Evidence codes: EXP inferred from experiment; ISS sequence or structural similarity

extracellular region (cellular component, GO:0005576)
- Q9PTC3 (Phospholipase A2 inhibitor NAI): located in, EXP PMID:10625636
- Q78CF9 (Phospholipase A2 inhibitor NAI): located in, EXP PMID:10625636

mitochondrial inner membrane (cellular component, GO:0005743)
- MT-CYB (Cytochrome b): located in, ISS

Organism: Notechis ater
